# Photopsia

Organism: Homo sapiens
Source: DisGeNET, all sources
Class: Disease or Syndrome

Score 0.1 to 0.3 (6):
- GNA11 (G protein subunit alpha 11)
- GNAQ (G protein subunit alpha q)
- BAP1 (BRCA1 associated deubiquitinase 1)
- ARHGEF18 (Rho/Rac guanine nucleotide exchange factor 18)
- SF3B1 (splicing factor 3b subunit 1)
- CYSLTR2 (cysteinyl leukotriene receptor 2)

Score below 0.1, mostly text-mined (29):
- ERG (ETS transcription factor ERG)
- SMIM10L2A (small integral membrane protein 10 like 2A)
- SMIM10L2B (small integral membrane protein 10 like 2B)
- ADRB2 (adrenoceptor beta 2)
- AMD1 (adenosylmethionine decarboxylase 1)
- AMD1P2 (adenosylmethionine decarboxylase 1 pseudogene 2)
- BMAL1 (basic helix-loop-helix ARNT like 1)
- CACNA1F (calcium voltage-gated channel subunit alpha1 F)
- CRP (C-reactive protein)
- CRYGD (crystallin gamma D)
- CYP2C19 (cytochrome P450 family 2 subfamily C member 19)
- ELK3 (ETS transcription factor ELK3)
- GYPA (glycophorin A (MNS blood group))
- GUCY2D (guanylate cyclase 2D, retinal)
- CFH (complement factor H)
- IDS (iduronate 2-sulfatase)
- PLXNA2 (plexin A2)
- PRL (prolactin)
- SFSWAP (splicing factor SWAP)
- TNF (tumor necrosis factor)
- VWF (von Willebrand factor)
- CLOCK (clock circadian regulator)
- NR1H4 (nuclear receptor subfamily 1 group H member 4)
- VTI1B (vesicle transport through interaction with t-SNAREs 1B)
- SGSM3 (small G protein signaling modulator 3)
- ITSN2 (intersectin 2)
- BFAR (bifunctional apoptosis regulator)
- EBPL (EBP like)
- OPN4 (opsin 4)

UMLS: C0085635
